# ps2

Organism: Homo sapiens
Source: Harmonizome dataset GeneRIF Biological Term Annotations
Set type: biological term
Association: gene-biological term associations from literature-supported statements describing functions of genes
Measurement: association by literature curation

Genes (19):
- PSEN1 (presenilin 1)
- FOS (Fos proto-oncogene, AP-1 transcription factor subunit)
- RBPJ (recombination signal binding protein for immunoglobulin kappa J region)
- MBD2 (methyl-CpG binding domain protein 2)
- PSENEN (presenilin enhancer, gamma-secretase subunit)
- APOE (apolipoprotein E)
- MAPK14 (mitogen-activated protein kinase 14)
- HEXIM1 (HEXIM P-TEFb complex subunit 1)
- PSEN2 (presenilin 2)
- TFF1 (trefoil factor 1)
- ATP2A2 (ATPase sarcoplasmic/endoplasmic reticulum Ca2+ transporting 2)
- ESR1 (estrogen receptor 1)
- NGFR (nerve growth factor receptor)
- FEN1 (flap structure-specific endonuclease 1)
- PRMT1 (protein arginine methyltransferase 1)
- SET (SET nuclear proto-oncogene)
- CCND1 (cyclin D1)
- CHTOP (chromatin target of PRMT1)
- APP (amyloid beta precursor protein)
